# ZNF782 (zinc finger protein 782)

Organism: Homo sapiens
Source: TransmiR v3, ChIP-seq

Level 1: binding at a predicted promoter (14):
- hsa-mir-10396a
- hsa-mir-12136
- hsa-mir-1302-10
- hsa-mir-1302-3
- hsa-mir-2467
- hsa-mir-3648-2
- hsa-mir-4440
- hsa-mir-4441
- hsa-mir-4485
- hsa-mir-4503
- hsa-mir-4793
- hsa-mir-626
- hsa-mir-7-3
- hsa-mir-8076

Level 2: binding at a promoter supported by high-throughput data (6):
- hsa-mir-762
- hsa-mir-6859-3
- hsa-mir-5001
- hsa-mir-591
- hsa-mir-6512
- hsa-mir-5000
